Gene list: Esophagus
Species: Homo sapiens
Database: Harmonizome dataset Roadmap Epigenomics Cell and Tissue Gene Expression Profiles
Description: A muscular tube that in humans is about nine inches (23 centimeters) long and passes from the pharynx down the neck between the trachea and the spinal column and behind the left bronchus where it pierces the diaphragm slightly to the left of the middle line and joins the cardiac end of the stomach. (BRENDA Tissue and Enzyme Source Ontology, BTO_0000959)
Set type: cell type or tissue
Association: gene-cell type or tissue associations by differential expression of gene across cell types and tissues
Measurement: gene expression by RNA-seq

High expression (482):
CAPN14, VSIG10L, PRSS27, CSTB, BNIPL, ZNF812P, CNFN, C15orf62, DAPL1, GLTP, UPK1A, TPRG1, NCCRP1, RAPGEFL1, RANBP9, ITPKC, TRIP10, TGM1, KCTD11, ERO1A, PLEKHN1, CYSRT1, SULT2B1, PPL, EPS8L1,
TMEM80, FABP5, GRPEL2, RMND5B, MXD1, SLC2A8, CLIC3, FBXL22, TMEM79, ECM1, CSRP1, TBX6, ANXA1, GOLGA6L9, ASCC2, CASTOR1, ANO7L1, ZNF185, CRYBG2, HILPDA, NAA20, PEX14, ENSA, SH3GL1, B3GNT8,
CARD14, KATNBL1, RAB11A, RECQL5, THOC7, HEBP2, SNX9, ANKRD37, NLRX1, RHOV, SYNM, UPK3B, DUOXA1, SMTN, ADAMTSL4, LNX1, FBXO34, EMP1, OSTF1, AOC3, NIBAN2, GRHL1, TTC9, FCHO2, SIRT7,
CILP, PHLDB3, ULK3, AQP3, CCNG2, CBR3, TRIM39-RPP21, PTGS1, MYH11, SVIL, YOD1, DCST2, STN1, GSTT2B, LTBP4, MAP3K6, ZDHHC13, ANKRD35, DUOX1, SLK, GDPD3, CNOT12, GSTT2, PERP, ACTG2,
PLEKHM1, MUC20, SASH1, ARHGEF25, ZNF846, RAB10, GSN, TWF1, LYNX1, PAOX, ALS2CL, CAMK2G, PROM2, RARG, S100A11, ESPL1, PTK6, CMAS, MYLK, ARHGAP27, COXFA4L3, N4BP3, PLEKHH3, PRUNE2, PLD2,
C6orf132, ARL4D, GIPC1, GFOD2, RPP21, IL23A, SSH3, RELCH, SEMA4B, PGM5, TMEM134, LYPD3, NPEPPS, CNGA1, KCNK7, MROH6, NAMPT, SPNS2, KCNQ4, NDE1, FBF1, LPCAT4, PLXNB1, LPP, DENND2C,
CFD, ZBTB7B, FAM219B, COXFA4L2, ZNF426, DUOX2, CNN1, MEMO1, TP53I3, B3GALT4, SNX33, RDH13, TEAD3, SCRIB, FLNA, SDCBP2, TAGLN, MPZL3, CRABP2, LMOD1, CAPN1, WFDC3, LPAR6, PDLIM7, SH3GLB2,
SHMT1, ABCC5, LTB4R, CCDC120, DYNLL1, TRIM39, RIOK3, TCEAL1, ZNF513, EPHX3, ALDH1B1, AHDC1, MVK, HSBP1L1, PLA2G4B, HSD17B6, RAB5A, LPIN3, C1RL, GOLGA2, HRAS, OSBPL2, CCDC102A, ACTA2, RGL2,
FBXW10B, AGFG2, CDC42BPG, MYL9, MATN2, IL18, CRYBG3, TACSTD2, SUSD4, SH3BGRL2, CACNA1H, DHRS2, CRISPLD2, NIBAN1, ZNF273, CLTB, HSPB1, SORBS1, PIM1, SYNPO2, NIPAL2, HSPA2, DNAJC17, DNAJC5, LMO7,
SRF, PPP1R14A, KIFC2, ZNF431, PPP1R12B, MCUR1, MAPKBP1, JMJD7-PLA2G4B, INO80C, TPM2, CHMP2A, H2AJ, PPP1R12A, IL34, SERPINB1, LAMA5, PSD, ARHGEF19, JMJD7, MGST2, SLC9A9, TAX1BP1, DSTN, ZNF823, CALD1,
NDOR1, RAB23, EMILIN1, MED18, GCOM1, COL7A1, EEF2K, METRNL, ARK2N, NMRK1, SPEG, ILK, MINK1, IRAG1, GRAMD1C, SLC24A3, DIXDC1, ITGA5, ZNF562, NAGK, PER2, SNX24, KANK2, STON1, SLC2A4,
ADARB1, TINF2, SNX16, SH3BP5L, SNX21, CAB39L, ARHGEF4, ARHGAP10, LRP10, COL8A2, C6orf47, RABGGTA, SLC25A43, EPS8L2, VPS9D1, TRIM16, ANXA9, ZNF440, PLCD4, MYEOV, MAFF, ADAMTSL3, PLBD1, COMTD1, SNCG,
TOP6BL, SOX15, GALNT15, MAMDC2, PPP1CB, KREMEN1, MOB2, PLPP1, GNA15, IL17RC, REEP4, TXNDC17, EMP2, EGFL8, TNS1, NT5C2, IL12A, FOSL2, RHOB, C1R, INPP1, ATP13A4, RRAD, NAPRT, PALLD,
KLF8, ANGPTL2, ZNF212, HSF4, MCAM, NBEAL2, DVL1, BCL2L2, SLMAP, PPCS, SLC35C1, PGAP3, RLIG1, FAM162A, VARS2, TALDO1, BIK, RAB40C, EHBP1L1, CCDC85C, ANO8, ACAP3, CCDC9B, ANXA11, PPDPF,
TMEM63C, THAP8, ARRDC1, MKNK2, EPN2, SYT15, FBLN2, CYP2E1, PTPA, TGFBR3, FBXL8, RNF207, TCEAL4, CRACDL, CDKN2B, INO80E, PYM1, MUC1, PRDM1, S100A16, RXRA, HPGD, RAB5IF, ELF3, TMOD3,
PPP1R3D, CHRM3, RNF7, SPTBN5, STON1-GTF2A1L, CC2D1A, MBD2, RHOD, RAB24, LDAF1, RGS2, KLF5, ZFYVE19, P2RY2, ZNF692, WDR26, SYTL1, KCTD3, BOK, DBNL, WNK4, PKP3, SLC71A2, FBXW10, ROM1,
S100A10, AIF1L, LIMS2, CALCOCO1, S100A2, GPR157, C1S, SLC27A4, NEURL1B, ANAPC7, ADAMTS15, TRMT61A, HR, TSPO, E4F1, TICAM1, POPDC2, GOLPH3L, TBC1D3H, ARPC3, TNXB, TMCO4, CPTP, WASH6P, TNFAIP2,
CROT, ARF5, TBC1D3F, C1orf116, CRYBG1, BAIAP2, CLEC18B, RALA, AOPEP, CROCC, HSPG2, PHRF1, NOXO1, CCDC137, NECTIN1, CHAC1, GSTP1, PWWP2B, PPP1R3G, ALDH9A1, PPP1R13L, TPD52L1, ADCK5, SHROOM1, MIGA2,
CSNK1A1, KEAP1, LAMC3, IL20RB, ADAMTS1, EHD3, NTN1, TBC1D3, NPIPP1, NAMPTP1, NXPH3, RAPGEF3, EPHA2, SLC10A3, DMPK, ANKS1A, SYNPO2L, BLVRB, DACT3, TMEM200B, ZNRF1, UPP1, COL6A2, IGFBP6, AHNAK2,
WFDC2, TOM1, WRNIP1, LAMTOR3, FSCN3, NEGR1, SMAGP

Low expression (648):
TRAPPC4 GTF2H2 YBEY KLHL32 HUS1 ERCC8 COG2 GTF2H2C TIGD3 NLK OTOA DNAH10 ZNF484 CCNH PIGF ZNF620 HACL1 EFCAB5 PDZD7 VMA21 RNFT2 PHTF1 WDR5B RP9 CNOT7
CFAP57 RBBP5 SLC5A11 NSUN3 HMG20A ZNF124 PAFAH1B2 OSGIN2 GPC5 POLR2D TMEM135 PLAC8L1 IMMP1L POU2F1 TDRKH PNMA6A IRGQ PPHLN1 AFG1L E2F5 EFCAB12 TTC5 FDXACB1 STPG4 UBXN2B
NAPEPLD CITED1 TMEM116 SIRAL1 LYRM4 ZNF490 C11orf65 SAAL1 ASAH2B GMFB CFAP251 TNRC6B PYY SPATA17 FSD1L TRIM27 RBM45 RHEBL1 POC1B TRDMT1 RBM22 ZDHHC2 CCDC62 MYLK2 C1orf50
RNF34 SPDEF ISCA2 ASCC1 CDKAL1 ABL2 PTPN4 RMP64 ODAD3 SLC35B1 ILF2 CEP41 GXYLT1 HMBOX1 THAP12 QDPR C1D GPATCH2 SLC9A5 PARP11 NUBPL ORAI2 CEP19 ZSCAN2 MPHOSPH9
TMEM182 DISP3 PRKCG NEU3 NME7 USF3 CEP57L1 INIP HELB SLC60A2 UGGT1 SPRING1 PGM3 SLC25A51 SUV39H2 GDPD1 NIPA1 GAS2 MTHFD1L ZNF713 ZNF281 LRRC8D THNSL1 CD72 FBXL13
PDZK1 R3HDM1 NUP35 ALS2 SRBD1 EFL1 C6orf52 ACTR3B GEMIN2 ZNF669 BCL7A BLTP3A TERF2 ZNF573 HSPA13 AQP11 ALKBH1 ASAH2 ATP6V0A2 SLC19A1 ZKSCAN2 PAAF1 RSPH4A TAF1A DRG1
EIPR1 ANO7 BAG4 SLC38A6 SAMM50 RIC8B GRK3 ARMC2 CIAPIN1 DPH5 STPG2 ZFP69B M1AP SHLD2P1 METTL21A DIABLO SNRNP40 PLEKHB2 INTS4 ZNF814 ARHGAP19 ANKRD45 SPATA7 LRRC28 RIMBP3
DNAI4 TTI2 GNRH2 TAS2R13 PSTK KIAA0319 ACTR8 SLC25A26 COMMD2 PIAS2 PALS2 DPP4 CCDC181 CBX5 MAPKAPK5 SLF1 MTHFD2L TRABD2A RTN4IP1 FAM81A CFAP20 SHBG SLC30A7 CSTF1 ALG10
COA1 ZSWIM1 VOPP1 NSUN4 SLIRP-OT1 PRORP C3orf38 ZNF674 FKTN MISO1 CDC26 METTL15 WDPCP STARD7 TEX14 SLC35G1 PRPF4 PHLPP2 C2orf42 DLEU2L TMED8 FBXO48 PUS7L GDAP2 RRP36
EIF2AK3 IQCH KIF3A AANAT FAHD2A NOCT HELZ PXYLP1 RUVBL1 GRM1 APAF1 ME2 SUPT3H ATP5F1EP2 PRR4 CCNA1 SKIC8 SPATA2 UBFD1 AVL9 GNL3L ZBTB21 C9orf43 CMTM1 AFG2A
TBCCD1 SLC26A7 SLCO4C1 ULK4 RNF32 ZSWIM3 AGBL3 TBC1D7 DNAL1 CAVIN4 POLR3A LCA5L SEC23B NAA35 RPAP2 PUS10 COL2A1 ECI2 TMEM161B SLC5A3 TYW5 TNFRSF10C COPS3 ZSCAN5C CDKL3
LINC01590 SNX30 EFTUD2 XPR1 SCAI CNOT2 SYCP2L LEPROTL1 SSR1 KIAA1958 SLC25A44 ZNF749 DRC2 SGTB ANKRD28 TAS2R20 CSTPP1 SEPTIN7P9 DEPDC4 NUDT6 VWA7 ZNF184 SAMD15 ZNF19 RNF2
RAPGEF2 CNOT10 ACVR2B CHAMP1 FBXO36 SNRPEP2 TIMM23B SUMO3 RLIM ZNF684 GCLM LRRC8B YTHDF1 DHRSX CDC42SE2 PTDSS1 POT1 SLC39A10 ADCY10 FAM120A2P NUFIP1 PAK2 SMAD2 GVQW1 RO60
AASDH TCEANC2 TAS2R31 ZNF583 ZNF419 EAF1 NSL1 HAT1 RC3H2 ZNF772 RGPD4 CDC14A STAM CFAP210 GUCA1B THAP1 TBC1D32 RCBTB1 HSDL2-AS1 INTS12 PRH2 SLC9B1 VWCE LRRC27 LCORL
AASDHPPT DDHD1 RWDD2A ZFP82 ZNF652 DRC1 AREL1 ZNF852 MORN3 ZNF709 ORC5 TEX10 PTPDC1 FBXO7 ZBED3 VEPH1 DHX36 OBI1 AP4S1 PHOSPHO2 SSR2 ASTN2 TNFRSF10D RGPD1 XPNPEP1
MED19 KIAA0319L SLC12A2 KDM4D ZNF805 LRRIQ3 OXCT2 SPX MOB1B STIM2 DNAH7 RGPD3 UQCC6 MIEF1 TUT4 ARHGAP42 HARBI1 BICD1 QRSL1 CYRIB MCPH1 MAPK9 DPF1 KCNMB3 TTC4
ZNF792 GNAT2 ZRANB3 INTS7 DISP2 KIF9 SLC4A8 SLC25A33 FBXO5 METTL6 ZNF227 KCTD16 SLCO5A1 EEF1E1 DNAAF2 DBR1 RAE1 DYNC1LI1 DDX20 MEIG1 ZNF275 TOMM34 TMLHE NUP58 MED6
FAM234B TCEANC OPRL1 ST8SIA5 PTPRJ ZMAT3 B4GALT3 ZNF678 FNIP1 PNPLA3 CFAP43 CNTF TGIF2 RRM2B INTS9 DERL3 PPIL3 LRRC66 LZTFL1 TTC21B RFX3 MLH1 BNIP1 CDK6 CHUK
ADSL NOL9 QTMAN SCLY HAUS2 LRRC8C SSC4D MYH15 SLC2A6 CEP170 ERFE ANAPC10 TMEM209 FAM194C SPATA24 SANBR ZNF717 CCT2 MED17 DRAXIN DET1 ZNF566 NOL10 LCLAT1 PECR
RAB6C ZPR1 VCPIP1 FUT8 TAS2R19 SAXO2 ZNF30 NMT2 ZBTB33 SIGLEC11 COG8 FBXO33 EXOG HSPA14 CCT4 FIBP GRIK1-AS2 CCNJ CCDC144CP RAD17 COMMD9 NF1 C12orf60 LY6G5C UROS
LMBR1 TXNL4B CCDC163 DYRK2 KIAA0825 ATP6V1C1 DNAJC24 GSPT2 PPM1H STARD3NL RAG1 CEP97 ERCC4 ZNF570 MAP3K15 DUS4L ZNF483 TAF5 FOXN2 SDHAF2 NFE2 GSPT1 PDXP TGS1 AGO3
CCDC134 NAF1 ELAPOR1 RRP15 ATP6V1E2 TIMM8A SLC2A11 PRPS1 ZNF280C DDN TBC1D31 ARL5B BID BACH2 MGAM BEND3 NOL11 NANP CEP43 ZSCAN5B MAK MAP7D2 CHCHD3 LRIF1 PUDP
SLC25A40 CMC1 SEMA4F SMG7 CDC27 PROSER1 TPTE YEATS4 DLL3 ZNF286A RTCB PDE7A NANOS3 LCMT1 ZNF582 LEKR1 TMEM170A HSPA8 CLPB ZNF280B OXNAD1 USP50 RAB39B CHRFAM7A MORN4
ZNF621 FBXO15 PAXIP1 LRIG2 ZNF529 USP24 ZNF451 DUSP12 ZDHHC4 SEC61A2 TMEM263 SH3KBP1 SLC41A2 RAB3GAP2 ASPHD1 SFXN1 BAAT GMEB1 PARG USP6 RAB3IP RAD51C TXNDC12 ZBTB34 UTP18
TMEM169 PTCD2 FRMD5 BEST4 GSTCD SLC25A14 FUBP1 ST7 TMED5 KCNN1 ZNF284 RNF114 ZNF222 EIF2AK2 SLC25A15 GRAMD1B CNBD2 CCDC183 PTGR2 NCBP1 CXorf38 SAMD13 SIAH1 DDB1 IQUB
CHM SMURF2 COG5 TAS2R14 CSNK2A2 CDC123 MTRF1L ALG11 CENPL PRR5L LIMS4 ZNF689 MINPP1 GFPT1 JKAMP ATP6V1G2 RFT1 CELSR3 USP51 C5orf22 TMCC2 GTPBP8 TULP4
